# peritrophic membrane

Organism: Drosophila melanogaster
Source: FlyEnrichr library Anatomy GeneRIF Predicted zscore
Set type: genes predicted for the term from their co-expression with genes already linked to it

Genes (15):
- shot (short stop)
- scrib (scribble)
- foxo (forkhead box, sub-group O)
- RhoGEF2 (Rho guanine nucleotide exchange factor 2)
- Myo31DF (Myosin 31DF)
- trio (trio)
- dia (diaphanous)
- Ire1 (Inositol-requiring enzyme-1)
- par-1 (par-1)
- Fancm (Fanconi anemia group M helicase)
- Sec5 (Secretory 5)
- drpr (draper)
- kug (kugelei)
- Stat92E (Signal-transducer and activator of transcription protein at 92E)
- Itpr (Inositol 1,4,5,-trisphosphate receptor)
